Organism: Homo sapiens
Source: Human Phenotype Ontology gene annotations

Genes with this phenotype in their diseases (6):
- PLAA (phospholipase A2 activating protein): neurodevelopmental disorder with progressive microcephaly, spasticity, and brain anomalies (OMIM:617527, 6/6)
- SNRPN (small nuclear ribonucleoprotein polypeptide N): Angelman syndrome due to imprinting defect in 15q11-q13 (ORPHA:411515, occasional)
- EIF2B1 (eukaryotic translation initiation factor 2B subunit alpha): leukoencephalopathy with vanishing white matter 1 (OMIM:603896)
- ATP10A (ATPase phospholipid transporting 10A (putative)): Angelman syndrome due to imprinting defect in 15q11-q13 (ORPHA:411515, occasional)
- OCA2 (OCA2 melanosomal transmembrane protein): Angelman syndrome due to maternal 15q11q13 deletion (ORPHA:98794, very frequent)
- UBE3A (ubiquitin protein ligase E3A): Angelman syndrome due to maternal 15q11q13 deletion (ORPHA:98794, very frequent); Angelman syndrome due to paternal uniparental disomy of chromosome 15 (ORPHA:98795, occasional); Angelman syndrome due to a point mutation (ORPHA:411511, frequent); 1 more

Phenotype: Cessation of head growth
Stagnation of head growth seen as flattening of the head circumference curve.
Identifier: HP:0004485
Synonyms: Cranium stopped growing; Head stopped growing
Parent terms: is a Secondary microcephaly
